response to growth hormone (GO:0060416)
Homo sapiens, miEAA, GO Annotations indirect mature

microRNAs (208):
hsa-miR-100-5p, hsa-miR-105-5p, hsa-miR-106a-3p, hsa-miR-10b-5p, hsa-miR-1224-5p, hsa-miR-1226-3p, hsa-miR-1229-3p, hsa-miR-1238-5p, hsa-miR-1252-3p, hsa-miR-125a-3p, hsa-miR-125a-5p, hsa-miR-125b-5p, hsa-miR-126-3p, hsa-miR-1264, hsa-miR-1270, hsa-miR-130a-3p, hsa-miR-130b-3p, hsa-miR-133b, hsa-miR-138-5p, hsa-miR-140-5p, hsa-miR-143-3p, hsa-miR-145-5p, hsa-miR-148a-3p, hsa-miR-148b-3p, hsa-miR-149-3p,
hsa-miR-152-3p, hsa-miR-155-5p, hsa-miR-16-2-3p, hsa-miR-17-5p, hsa-miR-184, hsa-miR-185-3p, hsa-miR-185-5p, hsa-miR-186-5p, hsa-miR-188-5p, hsa-miR-18a-3p, hsa-miR-1913, hsa-miR-192-3p, hsa-miR-192-5p, hsa-miR-193a-3p, hsa-miR-193b-3p, hsa-miR-195-3p, hsa-miR-196b-5p, hsa-miR-197-3p, hsa-miR-197-5p, hsa-miR-199a-3p, hsa-miR-19a-3p, hsa-miR-203a-3p, hsa-miR-204-5p, hsa-miR-206, hsa-miR-211-5p,
hsa-miR-22-3p, hsa-miR-26b-5p, hsa-miR-27a-5p, hsa-miR-297, hsa-miR-301a-3p, hsa-miR-301b-3p, hsa-miR-302a-3p, hsa-miR-302b-3p, hsa-miR-302c-3p, hsa-miR-302d-3p, hsa-miR-3119, hsa-miR-3122, hsa-miR-3124-3p, hsa-miR-3125, hsa-miR-3150b-3p, hsa-miR-3176, hsa-miR-3190-3p, hsa-miR-3191-5p, hsa-miR-323b-3p, hsa-miR-324-3p, hsa-miR-326, hsa-miR-330-5p, hsa-miR-331-3p, hsa-miR-335-5p, hsa-miR-340-5p,
hsa-miR-342-3p, hsa-miR-34a-5p, hsa-miR-3613-3p, hsa-miR-3646, hsa-miR-365a-3p, hsa-miR-365b-3p, hsa-miR-3666, hsa-miR-374b-5p, hsa-miR-378a-3p, hsa-miR-378b, hsa-miR-378c, hsa-miR-378d, hsa-miR-378e, hsa-miR-378f, hsa-miR-378h, hsa-miR-378i, hsa-miR-379-3p, hsa-miR-380-3p, hsa-miR-380-5p, hsa-miR-382-3p, hsa-miR-3913-5p, hsa-miR-3915, hsa-miR-3916, hsa-miR-3922-3p, hsa-miR-3925-5p,
hsa-miR-3928-3p, hsa-miR-3928-5p, hsa-miR-3934-5p, hsa-miR-409-3p, hsa-miR-411-3p, hsa-miR-422a, hsa-miR-4264, hsa-miR-4268, hsa-miR-4295, hsa-miR-4306, hsa-miR-4307, hsa-miR-4328, hsa-miR-4434, hsa-miR-4446-5p, hsa-miR-4464, hsa-miR-4495, hsa-miR-450a-1-3p, hsa-miR-450b-3p, hsa-miR-4516, hsa-miR-451a, hsa-miR-4531, hsa-miR-454-3p, hsa-miR-4633-5p, hsa-miR-4638-3p, hsa-miR-4644,
hsa-miR-4689, hsa-miR-4708-5p, hsa-miR-4719, hsa-miR-4726-3p, hsa-miR-4733-3p, hsa-miR-4742-3p, hsa-miR-4748, hsa-miR-4755-5p, hsa-miR-4757-3p, hsa-miR-4758-5p, hsa-miR-4770, hsa-miR-4773, hsa-miR-4784, hsa-miR-4796-3p, hsa-miR-4797-3p, hsa-miR-4797-5p, hsa-miR-494-3p, hsa-miR-495-3p, hsa-miR-496, hsa-miR-5000-5p, hsa-miR-5006-3p, hsa-miR-501-5p, hsa-miR-5089-5p, hsa-miR-510-3p, hsa-miR-518c-5p,
hsa-miR-5190, hsa-miR-532-5p, hsa-miR-542-3p, hsa-miR-545-5p, hsa-miR-548a-3p, hsa-miR-548aa, hsa-miR-548ap-3p, hsa-miR-548ar-3p, hsa-miR-548az-3p, hsa-miR-548az-5p, hsa-miR-548e-3p, hsa-miR-548f-3p, hsa-miR-548l, hsa-miR-548t-3p, hsa-miR-548t-5p, hsa-miR-5571-5p, hsa-miR-5579-5p, hsa-miR-5582-3p, hsa-miR-563, hsa-miR-567, hsa-miR-5703, hsa-miR-5705, hsa-miR-583, hsa-miR-584-5p, hsa-miR-587,
hsa-miR-6077, hsa-miR-6083, hsa-miR-6088, hsa-miR-616-3p, hsa-miR-623, hsa-miR-625-3p, hsa-miR-637, hsa-miR-6503-3p, hsa-miR-6507-5p, hsa-miR-6513-5p, hsa-miR-653-5p, hsa-miR-654-3p, hsa-miR-6728-5p, hsa-miR-6740-5p, hsa-miR-6764-3p, hsa-miR-6806-3p, hsa-miR-6817-3p, hsa-miR-6824-3p, hsa-miR-6830-3p, hsa-miR-6858-5p, hsa-miR-6859-5p, hsa-miR-6866-3p, hsa-miR-6873-3p, hsa-miR-6882-5p, hsa-miR-7-5p,
hsa-miR-708-5p, hsa-miR-7110-3p, hsa-miR-764, hsa-miR-769-3p, hsa-miR-7977, hsa-miR-887-5p, hsa-miR-892b, hsa-miR-99a-5p
